Organism: Mus musculus
Source: miEAA, NPInter mature

microRNAs (46):
mmu-miR-101a-3p mmu-miR-101b-3p mmu-miR-124-3p mmu-miR-132-3p mmu-miR-140-3p mmu-miR-144-3p mmu-miR-148a-3p mmu-miR-148b-3p mmu-miR-152-3p mmu-miR-16-1-3p mmu-miR-190b-5p mmu-miR-201-5p mmu-miR-212-3p mmu-miR-214-3p mmu-miR-290a-3p mmu-miR-292a-3p mmu-miR-293-3p mmu-miR-299a-3p mmu-miR-335-3p mmu-miR-338-3p mmu-miR-369-3p mmu-miR-374b-3p mmu-miR-375-3p mmu-miR-376b-3p mmu-miR-376c-3p
mmu-miR-381-3p mmu-miR-466g mmu-miR-466l-3p mmu-miR-467a-3p mmu-miR-467b-3p mmu-miR-467d-3p mmu-miR-467e-3p mmu-miR-467f mmu-miR-486a-5p mmu-miR-497b mmu-miR-664-3p mmu-miR-667-3p mmu-miR-669f-3p mmu-miR-669h-3p mmu-miR-669k-3p mmu-miR-669m-3p mmu-miR-677-5p mmu-miR-721 mmu-miR-7239-3p mmu-miR-760-3p mmu-miR-761

microRNA set: Ahdc1
